METTL23 (Homo sapiens): relations recorded in curated interaction databases

METTL23 interacts with BAG6 (BioGRID) [PMID 23349634]; BCAS2 (BioGRID) [PMID 33961781]; BCL2L1 (IntAct/BioGRID) [PMID 21900206]; CASP14 (BioGRID) [PMID 23349634]; CCAR2 (BioGRID) [PMID 23349634]; CCT3 (BioGRID) [PMID 23349634]; CSTA (BioGRID) [PMID 23349634]; DNAJA1 (BioGRID) [PMID 23349634]; DNAJA2 (BioGRID) [PMID 23349634]; DNAJB11 (BioGRID) [PMID 23349634]; GANAB (BioGRID) [PMID 23349634]; HSP90B1 (BioGRID) [PMID 23349634]; HSPA5 (BioGRID) [PMID 23349634]; PDIA6 (BioGRID) [PMID 23349634]; S100A7 (BioGRID) [PMID 23349634]; S100A9 (BioGRID) [PMID 23349634]; SELENOF (BioGRID) [PMID 23349634]; SERPINH1 (BioGRID) [PMID 23349634]; TK1 (IntAct/BioGRID) [PMID 21900206]; TUBB2A (BioGRID) [PMID 23349634]; TUBB3 (BioGRID) [PMID 23349634]; TUBB4A (BioGRID) [PMID 23349634]; TUBB6 (BioGRID) [PMID 23349634]; UBB (BioGRID) [PMID 23349634]; UBC (BioGRID) [PMID 23349634].
METTL23 interacts with UBL4A (BioGRID) [PMID 23349634]; UGGT1 (BioGRID) [PMID 23349634]; UGGT2 (BioGRID) [PMID 23349634]; VCPKMT (BioGRID) [PMID 23349634].